# histamine catabolic process

Organism: Macaca mulatta
Source: Gene Ontology annotations
Aspect: biological process
Evidence codes: IEA electronic annotation

The chemical reactions and pathways resulting in the breakdown of histamine, a physiologically active amine, found in plant and animal tissue and released from mast cells as part of an allergic reaction in humans.

Genes annotated directly (1):
- LOC703857 (histamine N-methyltransferase-like): involved in, IEA

Identifier: GO:0001695
Synonyms: histamine breakdown; histamine catabolism; histamine degradation
Parent terms: is a histamine metabolic process; is a biogenic amine catabolic process; is a imidazole-containing compound catabolic process
